Organism: Canis lupus familiaris
Source: Gene Ontology annotations
Aspect: molecular function
Evidence codes: IBA biological aspect of ancestor; IEA electronic annotation

Genes annotated directly (1):
- MC5R: enables, IEA; IBA

Genes annotated directly: enables, IEA (4):
MC3R, MC1R, MC4R, MC2R

Further genes annotated to more specific terms (1):
OPRM1

GO term: melanocortin receptor activity
Combining with melanocortin to initiate a change in cell activity.
Identifier: GO:0004977
Parent terms: is a G protein-coupled peptide receptor activity
Child terms with annotated genes: corticotropin receptor activity (4); beta-endorphin receptor activity (1); melanocyte-stimulating hormone receptor activity (4)
